# histone deacetylase activity

Organism: Candida tropicalis MYA-3404
Source: Gene Ontology annotations
Aspect: molecular function
Evidence codes: IEA electronic annotation

Removal of an acetyl group from a lysine residue in a histone.

Genes annotated directly: enables, IEA (7):
- CTRG_05903 (uncharacterized protein)
- HOS1 (histone deacetylase)
- HOS2 (histone deacetylase)
- HST1 (histone deacetylase)
- HST3 (NAD-dependent histone deacetylase)
- RPD3 (Rpd3p)
- RPD31 (histone deacetylase)

Identifier: GO:0004407
Synonyms: histone deacetylase activity (NAD-independent)
Parent terms: is a protein lysine deacetylase activity; is a histone modifying activity
Child terms with annotated genes: histone deacetylase activity, NAD-dependent (2)
